plasma membrane (part 1 of 2)
Canis lupus familiaris, Gene Ontology annotations

The membrane surrounding a cell that separates the cell from its external environment. It consists of a phospholipid bilayer and associated proteins.

Identifier: GO:0005886
Synonyms: cell membrane; cellular membrane; cytoplasmic membrane; plasmalemma
Parent terms: is a membrane; part of cell periphery
Child terms with annotated genes: cornified envelope (25); immunological synapse (33); phagocytic cup (19); external side of plasma membrane (310); cytoplasmic side of plasma membrane (110); lateral plasma membrane (47); extrinsic component of plasma membrane (85); leading edge membrane (116); cell trailing edge membrane (1); growth cone membrane (7); sarcolemma (76); cell body membrane (16); tetraspanin-enriched microdomain (6); sperm plasma membrane (20); plasma membrane region (946); plasma membrane protein complex (504); apical plasma membrane urothelial plaque (2)
Aspect: cellular component
Further genes annotated only to more specific terms: 516
Evidence codes: EXP inferred from experiment; IBA biological aspect of ancestor; IDA direct assay; IEA electronic annotation; IMP mutant phenotype; ISA sequence alignment; ISS sequence or structural similarity; TAS traceable author statement

Genes annotated directly (55):
- ABCB11 (ATP binding cassette subfamily B member 11): located in, IMP PMID:24643070; ISS; IEA
- ACTB (actin beta): located in, ISS
- ACTN2 (actinin alpha 2): colocalizes with, IEA | is active in, IBA
- ADCY5 (adenylate cyclase 5): is active in, IBA | located in, EXP PMID:1618857; EXP PMID:8428899; TAS; IEA
- ADCY6 (adenylate cyclase 6): is active in, IBA | located in, EXP PMID:1528892; EXP PMID:17110384; IEA; ISS
- ADORA3 (adenosine A3 receptor): is active in, IBA | located in, EXP PMID:9351976; IEA
- ANXA1 (annexin A1): is active in, IBA | located in, IEA | part of, IEA
- APC (APC regulator of WNT signaling pathway): colocalizes with, IEA | located in, IEA
- AQP1 (aquaporin 1): is active in, IBA | located in, EXP PMID:10675514; ISS; IEA
- ATP1A1 (ATPase Na+/K+ transporting subunit alpha 1): located in, IEA; ISS | is active in, ISS
- ATP6V1G2 (ATPase H+ transporting V1 subunit G2): located in, ISS
- C5AR1 (complement C5a receptor 1): is active in, IBA; IEA | located in, EXP PMID:1472004; IEA
- CCDC198 (coiled-coil domain containing 198): part of, IEA
- CCKBR (cholecystokinin B receptor): is active in, IEA | located in, ISS; IEA
- CDH1 (cadherin 1): located in, IDA (part of epithelial cell) PMID:14595118; IEA; ISS
- CLCN1 (chloride voltage-gated channel 1): is active in, IBA | located in, EXP PMID:10452529; ISS; IEA
- CLDN4 (claudin 4): located in, EXP PMID:35773259; IEA | is active in, IBA
- CTNNB1 (catenin beta 1): located in, IDA PMID:8636221; IEA; ISS
- CUBN (cubilin): located in, EXP PMID:15845892; IEA
- DLG1 (discs large MAGUK scaffold protein 1): located in, EXP PMID:21849460; IEA
- DRD2 (dopamine receptor D2): is active in, IBA; IEA | located in, IEA; ISS
- FZD6 (frizzled class receptor 6): is active in, IBA | located in, IDA PMID:15265686; IEA; ISS
- GP2 (glycoprotein 2): located in, EXP PMID:2011597; IEA
- GRIK5 (glutamate ionotropic receptor kainate type subunit 5): colocalizes with, IEA | is active in, IBA
- HCRTR2 (hypocretin receptor 2): is active in, IBA | located in, IDA PMID:11282968; ISS; IEA
- HRAS (HRas proto-oncogene, GTPase): is active in, IBA | located in, IEA | part of, IEA
- HTR2A (5-hydroxytryptamine receptor 2A): is active in, IBA | located in, IDA PMID:15862800; IEA
- ICOS (inducible T cell costimulator): is active in, IEA | located in, ISS; IEA
- IL2RG (interleukin 2 receptor subunit gamma): is active in, IEA | located in, ISS; IEA
- KCNA2 (potassium voltage-gated channel subfamily A member 2): located in, EXP PMID:8415758; IEA; ISS
- KCNB2 (potassium voltage-gated channel subfamily B member 2): located in, EXP PMID:9612272; IEA; ISS
- KCNMA1 (potassium calcium-activated channel subfamily M alpha 1): located in, TAS; IEA; ISS; ISA PMID:8973172
- LCK (LCK proto-oncogene, Src family tyrosine kinase): colocalizes with, IEA | is active in, IBA | located in, IEA
- NEDD9 (neural precursor cell expressed, developmentally down-regulated 9): colocalizes with, IBA | located in, IEA
- PDE2A (phosphodiesterase 2A): colocalizes with, IEA | located in, IEA
- PDPN (podoplanin): located in, ISS
- PTH1R (parathyroid hormone 1 receptor): is active in, IBA | located in, EXP PMID:12153143; ISS; IEA
- RAB10 (RAB10, member RAS oncogene family): colocalizes with, IEA; ISS
- RAB13 (RAB13, member RAS oncogene family): is active in, IBA | located in, IDA PMID:18094055; ISS; IEA
- RAB22A (RAB22A, member RAS oncogene family): located in, EXP PMID:11870209; EXP PMID:8126105; IEA
- RAB5A (RAB5A, member RAS oncogene family): is active in, IBA | located in, EXP PMID:2115402; IEA
- RAPGEF3 (Rap guanine nucleotide exchange factor 3): colocalizes with, IEA | is active in, IBA | located in, IEA
- RHBG (Rh family B glycoprotein): is active in, IBA | located in, IDA PMID:15929723; IEA; ISS
- RHCG (Rh family C glycoprotein): is active in, IBA | located in, IDA PMID:15929723; IEA
- SCN10A (sodium voltage-gated channel alpha subunit 10): is active in, IEA; ISS | located in, IEA; ISS
- SCN2B (sodium voltage-gated channel beta subunit 2): is active in, IBA; IEA | located in, IEA; ISS
- SCNN1B (sodium channel epithelial 1 subunit beta): is active in, IBA; IEA | located in, IEA; ISS
- SCRIB (scribble planar cell polarity protein): located in, IDA PMID:19386766; IDA PMID:33730553; IEA
- SLC8A1 (solute carrier family 8 member A1): located in, EXP PMID:1700476; EXP PMID:1785844; IDA PMID:17962412; EXP PMID:19332552; 2 more
- SMPD2 (sphingomyelin phosphodiesterase 2): part of, IEA
- TAS2R38 (taste 2 receptor member 38): part of, IEA
- TGM2 (transglutaminase 2): located in, IEA | part of, IEA
- TJP1 (tight junction protein 1): located in, IDA (part of kidney epithelial cell) PMID:20868367; IDA (part of kidney epithelial cell) PMID:28257821; EXP PMID:9792688; IEA; 1 more | is active in, IBA
- TJP3 (tight junction protein 3): is active in, IBA | located in, EXP PMID:12021270; IEA
- TSPO2 (translocator protein 2): located in, EXP PMID:32358067; ISS (part of erythrocyte); IEA

Genes annotated directly: located in, IEA (1723):
A0A5F4BYG2, A0A8I3MG59, A0A8I3MH62, A0A8I3MH80, A0A8I3MI75, A0A8I3MJ04, A0A8I3MJB7, A0A8I3MJE6, A0A8I3MKW9, A0A8I3MPJ5, A0A8I3MQN7, A0A8I3MSR4, A0A8I3MYY9, A0A8I3MZ69, A0A8I3N0A1, A0A8I3N0Q9, A0A8I3N2E1, A0A8I3N2E3, A0A8I3N421, A0A8I3N425, A0A8I3N4V5, A0A8I3N543, A0A8I3NAZ1, A0A8I3NC47, A0A8I3NC81,
A0A8I3NCC9, A0A8I3NGE7, A0A8I3NGQ0, A0A8I3NH79, A0A8I3NH82, A0A8I3NMC5, A0A8I3NMX1, A0A8I3NMZ3, A0A8I3NRR9, A0A8I3NSJ4, A0A8I3NSU1, A0A8I3NT99, A0A8I3NVU3, A0A8I3NW60, A0A8I3NWL4, A0A8I3NXZ7, A0A8I3NY67, A0A8I3P142, A0A8I3P2M2, A0A8I3P2V1, A0A8I3P3T7, A0A8I3P4Y5, A0A8I3P6V2, A0A8I3P8D5, A0A8I3P941,
A0A8I3PA43, A0A8I3PAT1, A0A8I3PBG7, A0A8I3PCX0, A0A8I3PDU9, A0A8I3PEJ6, A0A8I3PF21, A0A8I3PGT1, A0A8I3PJ47, A0A8I3PJN5, A0A8I3PJU2, A0A8I3PKQ4, A0A8I3PL11, A0A8I3PLJ5, A0A8I3PLU2, A0A8I3PMV0, A0A8I3PNW6, A0A8I3PQA6, A0A8I3PQG9, A0A8I3PQH6, A0A8I3PQI2, A0A8I3PQW5, A0A8I3PT15, A0A8I3PT34, A0A8I3PTN6,
A0A8I3PUA5, A0A8I3PUN5, A0A8I3PV57, A0A8I3PV73, A0A8I3PV91, A0A8I3PVB5, A0A8I3PVD2, A0A8I3PVD6, A0A8I3PVG3, A0A8I3PWP4, A0A8I3PWU2, A0A8I3PXQ9, A0A8I3PYF1, A0A8I3PYI8, A0A8I3PZJ6, A0A8I3PZK4, A0A8I3PZP2, A0A8I3Q0R2, A0A8I3Q152, A0A8I3Q1A0, A0A8I3Q1P0, A0A8I3Q2A2, A0A8I3Q2E3, A0A8I3Q2U3, A0A8I3Q383,
A0A8I3Q3A7, A0A8I3Q3I3, A0A8I3Q3V1, A0A8I3Q3W5, A0A8I3Q448, A0A8I3Q4J6, A0A8I3Q548, A0A8I3Q597, A0A8I3Q7D6, A0A8I3Q7H4, A0A8I3QAN0, A0A8I3QCP0, A0A8I3QCV8, A0A8I3QD34, A0A8I3QD99, A0A8I3QF04, A0A8I3QLC2, A0A8I3QLE3, A0A8I3QQH7, A0A8I3RPZ8, A0A8I3RQ40, A0A8I3RTL1, A0A8I3RU90, A0A8I3RVQ1, A0A8I3RX63,
A0A8I3RYN2, A0A8I3RZG8, A0A8I3S0G9, A0A8I3S159, A0A8I3S179, A0A8I3S197, A0A8I3S2F7, A0A8I3S2T4, A0A8I3S379, A0A8I3S3F3, A0A8I3S3J5, A0A8I3S3L9, A0A8I3S5Q7, A0A8I3S682, A0A8I3S6P2, A0A8I3S6P9, A0A8I3S747, A0A8I3S7A0, A0A8I3S7N3, A0A8I3S9X7, A0A8I3SA57, A0A8I3SAS7, A0A8I3SBH7, A0A8I3SCG6, AAK1,
AAMP, ABCA1, ABCA4, ABCA5, ABCA6, ABCA7, ABCA8, ABCA9, ABCB1, ABCB4, ABCB5, ABCB6, ABCC4, ABCG1, ABCG2, ABHD17B, ABHD2, ABHD6, ABRA, ACAP2, ACKR4, ACSBG1, ACSL5, ACVR1C, ACVR2A,
ACVRL1, ADA, ADAM11, ADAM12, ADAM17, ADAM18, ADAM22, ADAM23, ADAM7, ADAM9, ADCY10, ADCYAP1R1, ADD1, ADD3, ADGRB2, ADGRD1, ADGRE3, ADGRE5, ADGRF1, ADGRF5, ADGRG1, ADGRL1, ADGRL4, ADGRV1, ADI1,
AGER, AHNAK, AIFM2, AJAP1, AKAP10, AKAP12, AKAP5, AKTIP, ALDH7A1, ALKAL2, AMIGO1, AMIGO2, AMN, AMOTL1, AMPH, ANGPT1, ANKH, ANKIB1, ANKRA2, ANKRD13D, ANO1, ANO3, ANO5, ANO6, ANO8,
ANXA11, ANXA5, ANXA6, ANXA7, ANXA8L1, AP2A2, APBA2, APBB1, APC2, APCDD1, APCDD1L, APH1A, APLP1, APOLD1, APPL1, APPL2, AQP12, AQP4, AQP7, ARHGAP1, ARHGAP10, ARHGAP19, ARHGAP22, ARHGAP33, ARHGAP35,
ARHGAP45, ARHGAP5, ARHGEF11, ARHGEF15, ARHGEF18, ARHGEF25, ARHGEF26, ARHGEF28, ARHGEF39, ARHGEF5, ARHGEF7, ARL6IP5, ARMH1, ARRB1, ARRB2, ARRDC1, ART3, ARVCF, ASGR2, ASIC1, ASIC2, ASPH, ASTL, ATG3, ATP10D,
ATP1A2, ATP1A3, ATP1B2, ATP23, ATP2B1, ATP6V0A1, ATP6V1A, ATP6V1D, ATP6V1G1, ATP6V1G3, ATP7B, ATP8A1, ATP8A2, ATP8B2, ATP9A, ATRN, AXL, B2M, BACE1, BAIAP2, BASP1, BCAP31, BCAR1, BEST1, BFSP1,
BFSP2, BIN1, BMPR1B, BRCA1, BSG, BSND, BST2, BTC, C1orf43, C1QBP, C2CD2L, C8A, C9, CA2, CA4, CABP7, CACHD1, CACNA1A, CACNA1D, CACNA1F, CACNA1G, CACNA1H, CACNA1I, CACNA2D1, CACNG2,
CACNG3, CACNG4, CACNG5, CACNG6, CACNG8, CADM2, CADM3, CALD1, CALN1, CAMK1G, CAP1, CAP2, CAPN1, CAPN2, CAPNS1, CAPRIN2, CARMIL2, CARMIL3, CASKIN2, CASP8, CASR, CASS4, CATIP, CATSPER1, CATSPER2,
CAV2, CAV3, CAVIN1, CAVIN2, CAVIN4, CBLB, CCDC124, CCDC70, CCDC88A, CCDC93, CCR1, CCR10, CCR2, CCR4, CCR6, CCR7, CCRL2, CD109, CD177, CD1A8, CD1B, CD1D, CD2, CD22, CD226,
CD247, CD274, CD28, CD320, CD36, CD3D, CD3G, CD40, CD47, CD52, CD53, CD5L, CD74, CD80, CD8B, CD99L2, CDAN1, CDC42BPB, CDC42EP4, CDC42SE2, CDH10, CDH11, CDH12, CDH13, CDH15,
CDH17, CDH18, CDH19, CDH2, CDH20, CDH22, CDH23, CDH24, CDH26, CDH3, CDH4, CDH5, CDH6, CDH7, CDH8, CDH9, CDHR1, CDHR5, CDK14, CDK5, CDK5R1, CDON, CEMIP, CEMIP2, CERK,
CFAP410, CFLAR, CGAS, CHL1, CHMP1A, CHMP2A, CHMP3, CHMP4C, CHMP7, CHP1, CHRM2, CISH, CKAP4, CLCN3, CLCN5, CLCNK, CLDN8, CLDND1, CLEC12B, CLEC19A, CLEC1B, CLEC2B, CLEC2D, CLEC4G, CLEC5A,
CLIC3, CLIC4, CLIC5, CLIC6, CLIP3, CLMP, CLNS1A, CLRN1, CLTB, CNGA3, CNNM1, CNNM2, CNNM4, CNTFR, CNTN1, CNTN4, COG3, COL17A1, COL6A2, COMT, CORIN, CP, CPD, CPLX3, CPM,
CPNE5, CPNE8, CPO, CPTP, CRCP, CRHR2, CRIM1, CRLF2, CRYAB, CSF1, CSF3R, CSMD3, CTNNA1, CTNNA2, CTNNA3, CTNND1, CTNND2, CTSG, CUL1, CUL7, CXADR, CXCR2, CXCR5, CXCR6, CYBA,
CYBRD1, CYLD, CYTH1, DAB2IP, DAGLA, DBNL, DCHS2, DCST1, DCT, DCUN1D3, DDN, DEPTOR, DGKA, DGKB, DGKD, DGKH, DGKI, DGKQ, DGKZ, DHH, DISP2, DKK1, DLG4, DLG5, DLK1,
DLL3, DMD, DMPK, DNAJB4, DNAJC1, DNAJC5, DNAJC9, DNM1, DOC2B, DOK2, DOK3, DOK7, DPEP1, DPP4, DPP6, DSC2, DSC3, DSG2, DSG4, DST, DTNA, DTNB, DVL1, DVL2, DYNAP,
DYSF, ECE1, EDA, EDAR, EDIL3, EFNA1, EFNA5, EFNB2, EFR3A, EFS, EHD2, EIF2B1, EIF4A1, ELAPOR1, ELAPOR2, ELMO1, EMB, EMID1, EMP3, EMR4, ENG, ENOX1, ENOX2, ENPP4, ENTPD6,
EPHA3, EPHB1, EPM2A, EPN2, EPN3, EPRS1, EPS15, EPS15L1, EPS8, EPS8L1, EPS8L2, EREG, ERMAP, ERRFI1, ESR1, ESYT1, ESYT2, ESYT3, EVC, EVC2, EVI2A, EXOC6, EXOC6B, F11R, F3,
F5, FADD, FAIM2, FAM174B, FARP1, FAS, FASLG, FASN, FAT1, FAT3, FBXL2, FCER1A, FCER1G, FCER2, FCGR1A, FCGR2B, FCGRT, FCHO1, FCMR, FCRL1, FCRL2, FCRL4, FCRL5, FCRL6, FER1L5,
FER1L6, FERMT2, FGD1, FGD5, FGF10, FGFR1, FGFR2, FGFR3, FGFR4, FHIT, FLOT1, FLRT1, FLRT2, FLRT3, FLT3, FLT3LG, FMN2, FMNL1, FMNL3, FNBP1, FNBP1L, FRAS1, FREM2, FRS2, FRS3,
FSHR, FURIN, FXYD1, FXYD3, FXYD5, FXYD6, FXYD7, FZD10, FZD2, FZD9, G3FJC0, GABARAP, GABBR1, GAP43, GAPVD1, GAS7, GDF5, GDPD2, GDPD5, GFRA1, GFRA2, GFRAL, GGT1, GGT5, GH1,
GHSR, GJA10, GJA3, GJA4, GJA5, GJA8, GJA9, GJB1, GJB2, GJB3, GJB4, GJB5, GJB6, GJB7, GJC2, GJC3, GJD2, GJE1, GLDN, GLO1, GLP1R, GMIP, GNA14, GNAI3, GNAO1,
GNB2, GNG11, GNG13, GNG14, GNG2, GNG3, GNG4, GNG8, GNGT1, GNGT2, GOPC, GPAM, GPC1, GPC2, GPC4, GPC5, GPC6, GPHN, GPIHBP1, GPR132, GPR139, GPR142, GPR143, GPR150, GPR156,
GPR157, GPR161, GPR19, GPR26, GPR4, GPR45, GPR63, GPR65, GPRC5B, GPRC5C, GPRC6A, GPSM1, GPSM2, GPSM3, GRAMD1B, GRB7, GRK2, GRK5, GSDMA, GSDMC, GSDMD, GSDME, GSG1L, GSK3B, GTSE1,
HARBI1, HAVCR1, HCAR1, HCN1, HCN2, HCN3, HCN4, HEG1, HEPACAM, HEPH, HFE, HHIP, HMCN1, HMGCS1, HPN, HSD17B8, HSPA5, HTR4, HTRA1, HYAL1, ICAM2, ICOSLG, IDE, IGDCC4, IGF2R,
IGSF11, IGSF5, IGSF8, IGSF9, IHH, IL12RB2, IL13, IL13RA1, IL15RA, IL17RA, IL17RC, IL1R1, IL20RA, IL21, IL21R, IL23R, IL2RB, IL31RA, IL3RA, IL6R, IL6ST, ILK, ING2, INPP4A, INPPL1,
INSC, INSR, IQGAP1, IQGAP2, IRAK3, ISLR2, ITCH, ITGA1, ITGA2, ITGA3, ITGA4, ITGA5, ITGA6, ITGA8, ITGAM, ITGAV, ITGB1, ITGB1BP1, ITGB2, ITGB3, ITGB4, ITGB5, ITGB6, ITGB7, ITGB8,
ITM2C, ITPRIPL1, JAG1, JAG2, JAM2, JMJD6, KANSL2, KARS1, KCMF1, KCNA1, KCNA3, KCNA4, KCNA5, KCNA6, KCNAB1, KCNAB2, KCNAB3, KCNB1, KCNC1, KCNC2, KCNC3, KCND2, KCND3, KCNE2, KCNE3,
KCNE5, KCNF1, KCNG1, KCNG3, KCNG4, KCNH3, KCNIP1, KCNIP2, KCNIP4, KCNJ12, KCNJ6, KCNK2, KCNK5, KCNK6, KCNMB3, KCNMB4, KCNN4, KCNQ1, KCNQ2, KCNQ3, KCNQ4, KCNQ5, KCNS1, KCNS2, KCNS3,
KCNT1, KCNU1, KCNV1, KCNV2, KDR, KIAA0319L, KIRREL3, KL, KLB, KLHL12, KLRA1, KLRF1, KLRK1, KREMEN2, L1CAM, LAMP2, LAMP3, LANCL1, LANCL3, LAPTM4B, LAT2, LDLR, LDLRAD1, LEPR, LGR5,
LGR6, LHFPL5, LIFR, LIMS1, LIMS2, LINGO1, LIPE, LIPH, LIPI, LMAN2, LMBR1, LMBRD1, LNPEP, LNX2, LOC100683099, LOC106557878, LOC119863894, LOC119866666, LOC119867101, LOC119868806, LOC119868814, LOC119868825, LOC119870527, LOC119873859, LOC119875989,
LOC119877015, LOC119878865, LOC119879369, LOC476900, LOC477072, LOC482175, LOC482217, LOC482553, LOC482569, LOC482707, LOC486151, LOC488617, LOC489516, LOC489640, LOC489647, LOC490399, LOC607515, LOC607647, LOC608349, LOC611363, LPAR5, LPCAT2, LPL, LPP, LRATD2,
LRBA, LRCH4, LRFN2, LRFN3, LRG1, LRIG2, LRP2, LRP5, LRRC26, LRRC4, LRRC45, LRRC4C, LRRC52, LRRC55, LRRC70, LRRC8B, LRRC8C, LRRK1, LRTM1, LSAMP, LTBR, LY6D, LY6G6D, LY6G6F, LY6H,
LY9, LY96, LYN, LYPD1, LYPD2, LYPD4, LYPD6, LYPD6B, LYSMD3, MACF1, MADD, MAGI1, MAGI2, MAGI3, MAGT1, MANSC4, MAP1B, MAP2K1, MAP3K7, MAPK8IP1, MAPKAP1, MAPT, MARCHF7, MARK2, MARVELD2,
MAS1, MBLAC2, MCHR1, MDGA2, MEFV, MEGF10, MELK, MELTF, MEP1A, MEP1B, MFAP3, MFAP3L, MFGE8, MFRP, MFSD2A, MGRN1, MGST2, MIB2, MIEN1, MIF, MIGA2, MISP, MLC1, MLNR, MME,
MMGT1, MMP17, MMP2, MOSMO, MOSPD2, MRAP2, MRPL17, MS4A13, MSN, MTFR1, MTM1, MTMR1, MTSS2, MUC13, MVB12B, MX1, MXRA8, MYH11, MYLK, MYMK, MYO1C, MYOF, NAALAD2, NALCN, NAPG,
NCAM1, NCAM2, NCEH1, NCR1, NDRG1, NECAB2, NECAP1, NECTIN1, NEDD4, NEGR1, NEU1, NEU3, NEU4, NF1, NFASC, NHERF2, NHERF4, NIBAN2, NID1, NID2, NIPA1, NIPA2, NISCH, NKAIN1, NKAIN2,
NKAIN3, NKAIN4, NKD1, NKD2, NKG7, NKTR, NLGN1, NLGN2, NLGN3, NLGN4X, NLRP6, NMT2, NOD2, NOSTRIN, NOTCH1, NOTCH2, NOTCH3, NOX1, NOX5, NOXA1, NOXO1, NPHS2, NPR3, NPTN, NPY2R,
NRAS, NRG1, NRG2, NRG3, NRP1, NSF, NSMF, NTM, NTN4, NTNG1, NTNG2, NTRK2, NUMA1, NUMB, NYX, OBSL1, OCRL, OGT, OLFM4, OMG, OPRK1, OR10AA2, OR10AA5, OR10AB2, OR10J2,
OR10J4, OR10K1, OR10K2, OR10T2, OR10Z1, OR11G11, OR11G2, OR11G2B, OR11G5, OR11G7, OR11G9, OR11H12, OR11H6, OR11H7, OR11J4, OR11J6, OR13E1, OR13G1, OR1K1, OR2A25, OR6K8, OR6N2, OR6Z2, OR6Z3, OR9A2,
OR9A4, OR9A4C, OR9G1, OR9G10, ORAI2, ORAI3, OSBPL2, OSBPL7, OSCP1, P2RX3, P2RX7, P4HB, PACC1, PACSIN1, PACSIN3, PALM, PALM2AKAP2, PARD3, PARD6A, PARD6B, PARD6G, PARK7, PARVG, PCDH10, PCDH15,
PCDH17, PDAP1, PDCD10, PDCD1LG2, PDE4A, PDGFC, PDPK1, PDYN, PDZD2, PDZD7, PDZK1, PECAM1, PENK, PERP, PGAP6, PHB1, PHEX, PHKA1, PHKA2, PHKB, PHLDB2, PI4K2A, PICALM, PICK1, PIEZO2,
PIGU, PIK3AP1, PIK3CA, PIK3R5, PIP4K2C, PIP5K1C, PKD1L3, PKD2, PKD2L1, PKDREJ, PLA2G3, PLA2G4E, PLA2G6, PLAA, PLCB4, PLCD1, PLCE1, PLCG1, PLCG2, PLCH2, PLD6, PLEK2, PLEKHA1, PLEKHG5, PLEKHH2,
PLEKHM3, PLGRKT, PLIN2, PLPP1, PLPP5, PLPPR1, PLPPR2, PLPPR5, PLSCR5, PLXDC1, PLXNA3, PLXNB2, PLXNB3, PNKD, PNOC, PNPLA2, PODXL2, POLE, PON2, POPDC1, PPIL2, PPIP5K1, PPP1R16B, PPP1R9B, PPP2CA,
PPP2R5A, PPP3CA, PREX2, PRKACB, PRKAR1A, PRKAR1B, PRKAR2A, PRKAR2B, PRKCA, PRKCE, PRKCG, PRKCH, PRKCQ, PRKCZ, PRKD1, PRKD3, PROM2, PRR7, PRRG2, PRTG, PRX, PSD4, PSENEN, PSKH1, PSMC5,
PTAFR, PTCH1, PTGER4, PTGFR, PTK2, PTOV1, PTPN13, PTPN3, PTPN4, PTPRA, PTPRC, PTPRD, PTPRE, PTPRG, PTPRH, PTPRJ, PTPRR, PTPRS, PTPRU, PTPRZ1, RAB11FIP2, RAB15, RAB19, RAB25, RAB28,
RAB39A, RAB39B, RAB3B, RAB3C, RAB3D, RAB4A, RAB9B, RACGAP1, RAF1, RALBP1, RALGPS1, RAMP1, RAMP2, RAMP3, RAP1GAP2, RAPGEF4, RARA, RASA1, RASA4B, RASAL3, RASD1, RASD2, RASGEF1A, RASGEF1B, RASGRF1,
RASGRP2, RASGRP3, RASL10A, RASL10B, RC3H1, RCC2, REEP2, RELL2, RELT, RET, RFTN1, RFTN2, RGL2, RGS1, RGS10, RGS13, RGS14, RGS2, RGS3, RGS6, RGS7, RGS7BP, RGS8, RGS9, RHBDL2,
RHCE, RHOB, RHOF, RHPN2, RIMBP2, RIN1, RIPK1, RIPK2, RNF167, RNF183, RNF34, ROBO4, ROCK1, ROCK2, ROR2, RP2, RPE65, RPS3, RPSA, RRAS, RRAS2, RRP12, RS1, RTN4R, RUSC2,
RYR1, S100A8, S100A9, SAMD8, SCAMP5, SCARB1, SCARF1, SCCPDH, SCEL, SCN2A, SCN3B, SCN4A, SCN5A, SCN8A, SCN9A, SDE2, SDK1, SDK2, SELL, SELP, SEMA4D, SEMA4F, SEMA4G, SEMA6A, SEMA6C,
SERINC1, SERINC3, SERINC5, SERPINA12, SEZ6, SEZ6L2, SGCB, SGCD, SGCE, SGCG, SGCZ, SGIP1, SH3BGRL, SH3TC2, SHANK1, SHANK3, SHC1, SHH, SIDT2, SIT1, SLA2, SLC10A4, SLC10A7, SLC12A1, SLC12A4,
SLC12A5, SLC12A6, SLC12A7, SLC12A9, SLC13A3, SLC14A2, SLC16A11, SLC16A12, SLC17A5, SLC17A6, SLC17A7, SLC17A8, SLC1A2, SLC1A3, SLC23A2, SLC24A1, SLC27A1, SLC27A2, SLC27A4, SLC2A11, SLC2A12, SLC2A13, SLC2A8, SLC30A1, SLC30A10,
SLC30A2, SLC30A4, SLC33A2, SLC34A1, SLC34A2, SLC36A2, SLC38A5, SLC39A11, SLC39A12, SLC39A14, SLC39A5, SLC39A9, SLC3A2, SLC41A3, SLC44A1, SLC44A2, SLC44A3, SLC44A4, SLC44A5, SLC45A4, SLC47A1, SLC47A2, SLC4A1, SLC4A10, SLC4A2,
SLC4A5, SLC50A1, SLC51B, SLC5A1, SLC5A10, SLC5A2, SLC61A1, SLC68A1, SLC6A13, SLC6A17, SLC6A2, SLC6A8, SLC6A9, SLC75A1, SLC7A11, SLC8A2, SLC8A3, SLC9B2, SLC9D1, SLCO1A2, SLCO1B2, SLCO1C1, SLCO2A1, SLCO2B1, SLCO3A1,
SLCO4A1, SLCO4C1, SLCO5A1, SLCO6A1, SLURP1, SMAGP, SMIM43, SMPD1, SMPD3, SMPDL3B, SMURF2, SNAP25, SNAP47, SNAP91, SNCA, SNTB2, SNTG2, SNX32, SNX33, SOCS7, SORBS1, SORBS2, SORCS2, SORCS3, SORL1,
SORT1, SPACA4, SPAM1, SPART, SPEGNB, SPG11, SPHK1, SPINT2, SPIRE1, SPIRE2, SPPL2B, SPPL3, SPRN, SPTBN1, SRGAP2, SRI, SSH1, SSPN, STAB1, STAB2, STAMBP, STAP2, STAU1, STAU2, STBD1,
STEAP3, STIM1, STK10, STK17B, STK32A, STOML1, STOML2, STX18, STX3, STXBP5L, STXBP6, SUCNR1, SULF1, SULF2, SUMO1, SVIL, SWAP70, SYMPK, SYN2, SYNDIG1, SYNE2, SYNJ2, SYT1, SYT12, SYT5,
SYT7, SYTL5, TAOK3, TAPBPL, TAS1R1, TAS1R2, TAX1BP3, TBC1D10A, TBC1D10B, TBC1D30, TECTA, TECTB, TEK, TENM1, TERT, TEX101, TFR2, TGFBR1, THY1, TIAM1, TICAM2, TIGD7, TIRAP, TJAP1, TLCD3A,
TLR7, TM4SF20, TM4SF5, TMCO5A, TMEFF1, TMEM106B, TMEM120A, TMEM126A, TMEM127, TMEM132A, TMEM151A, TMEM182, TMEM204, TMEM266, TMEM59, TMEM63A, TMEM63B, TMEM63C, TMEM74, TMEM87A, TMEM8B, TMEM97, TMEM98, TMIGD1, TMPRSS2,
TMPRSS4, TMPRSS7, TNF, TNFRSF11A, TNFRSF13B, TNFRSF14, TNFRSF18, TNFRSF19, TNFRSF8, TNFSF11, TNFSF12, TNFSF13B, TNFSF14, TNS2, TOMT, TPRA1, TRABD2A, TRAF4, TRAIP, TRAT1, TRAV34, TREM1, TREM2, TREML2, TRIP10,
TRPC1, TRPC3, TRPM3, TRPM4, TSC22D1, TSG101, TSPAN1, TSPAN11, TSPAN13, TSPAN15, TSPAN3, TSPAN5, TSPAN9, TTC17, TTC7A, TTC7B, TTYH1, TULP1, TXNDC11, TYRO3, TYROBP, UBL3, UNC13B, UNC5A, UNC5C,
UNC5D, UPK3A, USH1C, USP12, USP6NL, USP8, VANGL2, VAPA, VAV2, VAV3, VDAC1, VEPH1, VIL1, VIPR1, VIPR2, VNN1, VPS28, VPS37B, VPS4A, VSIG1, VSTM1, VSTM4, VSTM5, VTCN1, WASHC2C,
WDPCP, WDR54, WWP1, XCR1, XK, XKR5, XKR9, XKRX, XPC, XPNPEP2, YAP1, YIPF3, YKT6, YOD1, YRDC, ZAN, ZDHHC19, ZDHHC20, ZDHHC4, ZMYND19, ZNF655, ZNRF2, ZP4

Genes annotated directly: located in, IEA; ISS (29):
APP, ATP1B1, CASP4, CD3E, CLN3, CXCR3, DSG1, DSG3, EPB41L5, GHR, GJA1, GJC1, GLUL, INPP5A, LOC478984, MYH9, OCLN, PKHD1, PODXL, PRKACA, PRKCD, PSEN1, RHBDF2, SELE, SLC2A4,
TGM1, VHL, ZP2, ZP3

Genes annotated directly: located in, ISS; IEA (30):
ACKR3 ATP4B CAV1 CCR5 CD4 CD40LG CD8A CTLA4 CXCR4 DAG1 DIO1 DSTYK GNAI2 HMGB1 KRT1 LOC100855552 NME1 PDE6A RAB11A RAB4B RAB8A RAB9A RABAC1 SCN1B SLC40A1
SLC46A2 TFRC TMEM147 VIM WWTR1

Genes annotated directly: is active in, IBA | located in, IEA (2117):
LOC119881386, OR8S9, OR4K1B, SLC4A3, LOC119864128, DSP, EPHA10, LRRC38, LOC486582, A0A8I3MYW5, RAP2A, PLXNB1, SYTL2, CHRNB1, LRRC15, TM7SF3, SLC26A11, HRH2, ACE, LOC475935, LOC119879090, A0A8I3N466, FGFRL1, DSCAML1, PMEL,
SLC26A5, ALOX15, TMEM278, CBLC, CFAP95, NPR2, ATP7A, LOC119864298, SLC6A11, KRIT1, LOC610803, KCTD3, LOC119877302, ITM2B, OR8S1, GABRD, OR10A5D, KCNK16, PLSCR3, PROKR2, SLC6A5, A0A8I3NXB1, ARL4D, OR2W3, SLC6A6,
GPA33, MPP4, PTGER1, LOC119874718, SLC22A3, TLR2, GPC3, OR5B17, SLC29A4, GPRIN3, A0A8I3P994, FER, OR52L1, OR10AI1, OLR1, CD81, ARAP1, NTRK1, REM1, PRMT8, OR5G1B, ZAP70, STXBP5, ATP12A, LY6L,
KLRB1, NPSR1, LOC119875993, OR8S7, ADAM2, LOC119865171, MS4A5, CNTN5, CHRNA2, OR5I1, SLC11A1, OR5J2, ARF5, EHD4, OR2T4D, IGF1R, LOC119865984, SLC38A1, DYTN, LOC102154218, OR7A65, PSTPIP1, TTYH2, LOC482215, OR51A4,
OR10D4, RNF43, A0A8I3P5U7, OR9S26, OR10G9C, OR52K1, MMP16, SLC7A8, ADRA2A, SLC4A4, OR13C7F, P2RX4, OR51A8, OR52N2G, OR51B18, CDC42EP2, TJP2, LOC119877769, OSBPL1A, ADAM29, A0A8I3PER4, SLC9A9, OR8K86, LINGO3, PLPP3,
SLC6A3, OR2B11, EFNA2, SLC16A5, CPNE7, ADAM21, SLC38A3, TRPV5, KCNK17, OR4C10E, OXTR, CHRM1, OR10V10, ECEL1, OR51F1, LOC487174, ITPR2, CLDN18, OR52B2, A0A8I3PFK9, DNER, OR9I1, TAS1R3, A0A8I3NNG1, A0A8I3P594,
TAAR5, PLPPR3, CLDN20, GPM6B, SLC2A9, CLDN17, A0A8I3S364, OR8S15, LMBR1L, ACVR2B, CARD11, WHRN, SEMA4C, A0A8I3PFC0, EPHA1, OR2AG1D, ATP6V0A4, A0A8I3PBL6, ATP11B, PCDH9, LOC119864891, LOC607206, LOC106560021, FNDC5, LOC119866345,
A0A8I3NGL4, PIP5K1A, A0A8I3MTP2, LOC119878695, OR2W11, ABCC3, GLRA4, LTF, CALHM5, OR51S1, OR8B1O, OR5M8, HEPHL1, ICAM4, OR8K5, SLC41A1, CHRNA6, LAMP5, GPR37, KLRF2, CDC42EP1, CLDN19, ANKRD13B, IFNAR2, OR52L2,
OPN4, OR52AB2, OR51L1, P2RY14, CHRM5, OR6B9, LOC119867629, PTGDR, TLR8, PCDH19, CLDN3, RTBDN, RTN4RL1, OR2T13, SEMA5B, PCDH18, SCARA5, CD300LF, OR2F1D, CCNY, CHRNB2, OR4X1, ROR1, OR6C2G, OR2AE1,
F2RL1, OR51H5, GABRG3, KCNJ10, PKD1L1, OR10H5B, CRHR1, LOC119878280, OR2L3B, OR9S11, GPER1, A0A8I3S0H9, OR6D5, CALCRL, SNAP29, LOC476416, OR6P1, CLDN11, RASGEF1C, PRAM1, LOC106559928, CPNE3, FRMPD1, TNFRSF21, PCDHGC5
